# MP:0001713 decreased trophoblast giant cell number

Organism: Mus musculus
Source: Enrichr library MGI Mammalian Phenotype 2017
Set type: genes associated with a phenotype

Genes (29):
- Tfap2c (transcription factor AP-2, gamma)
- Mga (MAX gene associated)
- Egfr (epidermal growth factor receptor)
- Alkbh1 (alkB homolog 1, histone H2A dioxygenase)
- Il11ra1 (interleukin 11 receptor subunit alpha 1)
- THUMPD3-AS1
- Pnpla6 (patatin-like phospholipase domain containing 6)
- Mfn2 (mitofusin 2)
- Ehmt2 (euchromatic histone lysine N-methyltransferase 2)
- Egln1 (egl-9 family hypoxia-inducible factor 1)
- Tfdp1 (transcription factor Dp 1)
- Cops2 (COP9 signalosome subunit 2)
- Thbd (thrombomodulin)
- Asb4 (ankyrin repeat and SOCS box-containing 4)
- Ddx3x (DEAD box helicase 3, X-linked)
- Prdm1 (PR domain containing 1, with ZNF domain)
- Hand1 (heart and neural crest derivatives expressed 1)
- Rtel1 (regulator of telomere elongation helicase 1)
- Cul7 (cullin 7)
- Fen1 (flap structure specific endonuclease 1)
- Ttpa (tocopherol (alpha) transfer protein)
- Gab1 (growth factor receptor bound protein 2-associated protein 1)
- Mdfi (MyoD family inhibitor)
- Hgf (hepatocyte growth factor)
- Met (met proto-oncogene, receptor tyrosine kinase)
- Epcam (epithelial cell adhesion molecule)
- Elavl1 (ELAV like RNA binding protein 1)
- Aurkb (aurora kinase B)
- Mapk14 (mitogen-activated protein kinase 14)
